Organism: Homo sapiens
Source: miEAA, GO Annotations indirect mature

microRNAs (152):
hsa-let-7b-5p, hsa-miR-1-3p, hsa-miR-1207-5p, hsa-miR-1227-3p, hsa-miR-1228-3p, hsa-miR-1236-3p, hsa-miR-124-3p, hsa-miR-1266-5p, hsa-miR-1285-5p, hsa-miR-1305, hsa-miR-1321, hsa-miR-141-3p, hsa-miR-149-3p, hsa-miR-15a-5p, hsa-miR-15b-5p, hsa-miR-16-5p, hsa-miR-1827, hsa-miR-1908-3p, hsa-miR-1910-3p, hsa-miR-193b-3p, hsa-miR-195-5p, hsa-miR-2681-5p, hsa-miR-298, hsa-miR-3120-5p, hsa-miR-3155a,
hsa-miR-3155b, hsa-miR-3156-3p, hsa-miR-3160-3p, hsa-miR-3190-3p, hsa-miR-331-3p, hsa-miR-335-5p, hsa-miR-339-5p, hsa-miR-342-3p, hsa-miR-3612, hsa-miR-3620-3p, hsa-miR-3664-3p, hsa-miR-3665, hsa-miR-3667-3p, hsa-miR-3672, hsa-miR-3679-3p, hsa-miR-3681-5p, hsa-miR-371a-5p, hsa-miR-371b-5p, hsa-miR-372-5p, hsa-miR-373-5p, hsa-miR-377-3p, hsa-miR-3926, hsa-miR-412-3p, hsa-miR-4252, hsa-miR-4257,
hsa-miR-4258, hsa-miR-4270, hsa-miR-4301, hsa-miR-4328, hsa-miR-4441, hsa-miR-4463, hsa-miR-4487, hsa-miR-4518, hsa-miR-4524a-3p, hsa-miR-4539, hsa-miR-454-5p, hsa-miR-455-3p, hsa-miR-4649-3p, hsa-miR-4668-3p, hsa-miR-4679, hsa-miR-4691-5p, hsa-miR-4695-5p, hsa-miR-4711-5p, hsa-miR-4722-5p, hsa-miR-4724-5p, hsa-miR-4728-5p, hsa-miR-4736, hsa-miR-4739, hsa-miR-4756-5p, hsa-miR-4763-3p,
hsa-miR-4768-5p, hsa-miR-4786-5p, hsa-miR-4797-5p, hsa-miR-484, hsa-miR-495-5p, hsa-miR-5007-5p, hsa-miR-5186, hsa-miR-5193, hsa-miR-532-3p, hsa-miR-548aa, hsa-miR-548ap-3p, hsa-miR-548as-3p, hsa-miR-548at-3p, hsa-miR-548ay-3p, hsa-miR-548c-3p, hsa-miR-548s, hsa-miR-548t-3p, hsa-miR-550b-2-5p, hsa-miR-558, hsa-miR-5591-3p, hsa-miR-593-3p, hsa-miR-6077, hsa-miR-616-5p, hsa-miR-6499-3p, hsa-miR-650,
hsa-miR-6511a-5p, hsa-miR-6515-3p, hsa-miR-6516-5p, hsa-miR-660-3p, hsa-miR-665, hsa-miR-670-5p, hsa-miR-6715a-3p, hsa-miR-6715b-3p, hsa-miR-6732-5p, hsa-miR-6734-3p, hsa-miR-6749-3p, hsa-miR-6754-3p, hsa-miR-6754-5p, hsa-miR-6771-3p, hsa-miR-6785-5p, hsa-miR-6792-3p, hsa-miR-6802-3p, hsa-miR-6808-5p, hsa-miR-6809-3p, hsa-miR-6812-3p, hsa-miR-6817-3p, hsa-miR-6818-3p, hsa-miR-6832-3p, hsa-miR-6833-3p, hsa-miR-6835-5p,
hsa-miR-6840-3p, hsa-miR-6840-5p, hsa-miR-6847-5p, hsa-miR-6849-3p, hsa-miR-6849-5p, hsa-miR-6864-3p, hsa-miR-6865-3p, hsa-miR-6868-3p, hsa-miR-6869-3p, hsa-miR-6873-3p, hsa-miR-6883-5p, hsa-miR-6888-3p, hsa-miR-6893-5p, hsa-miR-6894-5p, hsa-miR-6895-3p, hsa-miR-7-5p, hsa-miR-7110-3p, hsa-miR-7112-3p, hsa-miR-7150, hsa-miR-769-5p, hsa-miR-8055, hsa-miR-8485, hsa-miR-92a-1-5p, hsa-miR-92a-3p, hsa-miR-940,
hsa-miR-942-3p, hsa-miR-942-5p

microRNA set: positive regulation of retinoic acid receptor signaling pathway (GO:0048386)
